GO term: intracellular potassium ion homeostasis
Species: Sus scrofa
Database: Gene Ontology annotations
Description: A homeostatic process involved in the maintenance of a steady state level of potassium ions within a cell.
Identifier: GO:0030007
Synonyms: cellular potassium ion homeostasis
Parent terms: is a intracellular monoatomic cation homeostasis; is a potassium ion homeostasis
Aspect: biological process
Evidence codes: IBA biological aspect of ancestor; IDA direct assay; IEA electronic annotation

Genes annotated directly (4):
- ATP1A1 (ATPase Na+/K+ transporting subunit alpha 1): involved in, IDA PMID:19542013; IEA; IBA
- ATP1B1 (ATPase Na+/K+ transporting subunit beta 1): involved in, IDA PMID:19542013; IBA; IEA
- ATP1B2 (ATPase Na+/K+ transporting subunit beta 2): involved in, IBA; IEA
- KCNJ13 (potassium inwardly rectifying channel subfamily J member 13): involved in, IEA

Genes annotated directly: involved in, IBA (8):
A0A287AXL4, ATP12A, ATP1A2, ATP1A3, ATP1A4, ATP1B3, ATP4A, ATP4B

Complexes and other annotated entities (1):
- Sodium:potassium-exchanging ATPase complex, FXYD2 variant: involved in, IDA PMID:19542013
